3',5'-cyclic-GMP phosphodiesterase activity
Bos taurus, Gene Ontology annotations

Catalysis of the reaction: 3',5'-cyclic GMP + H2O = GMP + H+.

Identifier: GO:0047555
Synonyms: 3',5' cyclic-GMP phosphodiesterase activity; cGMP phosphodiesterase activity; cGMP-specific phosphodiesterase activity; cyclic GMP phosphodiesterase activity; guanosine cyclic 3',5'-phosphate phosphodiesterase activity
Parent terms: is a 3',5'-cyclic-nucleotide phosphodiesterase activity
Child terms with annotated genes: calmodulin-activated dual specificity 3',5'-cyclic-GMP, 3',5'-cyclic-AMP phosphodiesterase activity (2); calmodulin-activated 3',5'-cyclic-GMP phosphodiesterase activity (2)
Aspect: molecular function
Evidence codes: EXP inferred from experiment; IBA biological aspect of ancestor; IDA direct assay; IEA electronic annotation; ISS sequence or structural similarity

Genes annotated directly (8):
- PDE1B (phosphodiesterase 1B): enables, IDA PMID:1326531; IEA
- PDE2A (phosphodiesterase 2A): enables, IDA PMID:1654333; EXP PMID:6276403; IEA; ISS; 1 more
- PDE5A (phosphodiesterase 5A): enables, IEA; ISS; IBA
- PDE11A (phosphodiesterase 11A): enables, IEA; IBA
- PDE6B (phosphodiesterase 6B): enables, IDA PMID:33007200; IDA PMID:38159849; IBA; IEA; 1 more
- PDE1A (phosphodiesterase 1A): enables, IDA PMID:8537356; IEA
- PDE6C (phosphodiesterase 6C): enables, IBA; IEA; ISS
- PDE6A (phosphodiesterase 6A): contributes to, IEA | enables, IDA PMID:33007200; IDA PMID:38159849; IBA; IEA; 1 more

Genes annotated directly: enables, IBA; IEA (7):
PDE4A, PDE3B, PDE3A, PDE7B, PDE8A, PDE4C, PDE8B

Genes annotated directly: enables, IEA (7):
PDE6H PDE10A PDE1C PDE9A PDE4B PDE7A PRUNE1
